Organism: Homo sapiens
Source: Harmonizome dataset GWASdb SNP-Disease Associations
Set type: disease
Association: gene-disease associations by manual GWAS curation
Measurement: genetic association by data aggregation from genome-wide association and other genetic association studies

Genes (15):
- CDKAL1 (CDKAL1 threonylcarbamoyladenosine tRNA methylthiotransferase)
- IGF2BP2 (insulin like growth factor 2 mRNA binding protein 2)
- CACHD1 (cache domain containing 1)
- GPC6 (glypican 6)
- TINAG (tubulointerstitial nephritis antigen)
- HYDIN (HYDIN axonemal central pair apparatus protein)
- COL4A2 (collagen type IV alpha 2 chain)
- TRPM3 (transient receptor potential cation channel subfamily M member 3)
- AHNAK (AHNAK nucleoprotein)
- TGFBR3 (transforming growth factor beta receptor 3)
- ARPP21 (cAMP regulated phosphoprotein 21)
- SF3A2 (splicing factor 3a subunit 2)
- ASTN2 (astrotactin 2)
- CA5A (carbonic anhydrase 5A)
- CTNNA3 (catenin alpha 3)

Gene set: gestational diabetes
Link: http://jjwanglab.org/gwasdb/gwasdb2/gwasdb2/go_trait/DOID:11714
